# KIF2C

Organism: Homo sapiens
Source: miEAA, NPInter mature

microRNAs (35):
hsa-miR-1276, hsa-miR-136-3p, hsa-miR-15a-3p, hsa-miR-181a-3p, hsa-miR-181b-5p, hsa-miR-181c-3p, hsa-miR-181d-5p, hsa-miR-1915-3p, hsa-miR-219a-5p, hsa-miR-30c-1-3p, hsa-miR-30c-2-3p, hsa-miR-3162-5p, hsa-miR-3192-5p, hsa-miR-340-3p, hsa-miR-4262, hsa-miR-4268, hsa-miR-4300, hsa-miR-4311, hsa-miR-494-3p, hsa-miR-545-3p, hsa-miR-548a-5p, hsa-miR-548b-3p, hsa-miR-548c-3p, hsa-miR-548d-3p, hsa-miR-548h-5p,
hsa-miR-548i, hsa-miR-548j-5p, hsa-miR-548k, hsa-miR-548l, hsa-miR-548w, hsa-miR-559, hsa-miR-583, hsa-miR-641, hsa-miR-920, hsa-miR-922
